# dendrite terminus

Organism: Sus scrofa
Source: Gene Ontology annotations
Aspect: cellular component
Evidence codes: IBA biological aspect of ancestor; IEA electronic annotation

A structure at the distal end of a dendrite adapted to carry out a specific function, e.g. dendriole.

Genes annotated directly (1):
- SLC32A1 (solute carrier family 32 member 1): is active in, IBA | located in, IEA

Genes annotated directly: located in, IEA (4):
GPR179 IFT20 IFT52 IFT57

Further genes annotated to more specific terms (2):
CALB2, TAOK2

Identifier: GO:0044292
Synonyms: dendrite terminal; terminal specialization of a dendrite
Parent terms: is a cellular anatomical structure; part of dendrite
Child terms with annotated genes: dendriole (1); dendritic growth cone (1)
